Organism: Rattus norvegicus
Source: Gene Ontology annotations
Aspect: biological process
Evidence codes: IBA biological aspect of ancestor; IDA direct assay; IEA electronic annotation; IMP mutant phenotype; ISO sequence orthology

Genes annotated directly (10):
- G6pc1 (glucose-6-phosphatase catalytic subunit 1): acts upstream of or within, ISO | involved in, IDA PMID:4303362; IEA
- G6pc3 (glucose 6 phosphatase catalytic subunit 3): involved in, IDA PMID:4303362
- G6pd (glucose-6-phosphate dehydrogenase): involved in, IMP PMID:16325866; IDA PMID:17447164; IEA; ISO
- Gck (glucokinase): involved in, IDA PMID:15138155; IDA PMID:4273555; IDA PMID:6477520; IDA PMID:7742312; 2 more
- Gpi (glucose-6-phosphate isomerase): involved in, IDA PMID:2709006; IBA; IEA; ISO
- Hk1 (hexokinase 1): involved in, IDA PMID:13211595; IDA PMID:5871820; IBA
- Hk2 (hexokinase 2): involved in, IDA PMID:5871820; IBA; ISO
- Hk3 (hexokinase 3): involved in, IDA PMID:5871820; IBA
- Hkdc1 (hexokinase domain containing 1): involved in, IBA; IEA; ISO
- Nfe2l1 (NFE2 like bZIP transcription factor 1): acts upstream of or within, ISO

Further genes annotated to more specific terms (15):
- Acacb (acetyl-CoA carboxylase beta)
- H6pd (hexose-6-phosphate dehydrogenase (glucose 1-dehydrogenase))
- Pgd (phosphogluconate dehydrogenase)
- Pgls (6-phosphogluconolactonase)
- Prps1 (phosphoribosyl pyrophosphate synthetase 1)
- Prps1l1 (phosphoribosyl pyrophosphate synthetase 1-like 1)
- Prps1l3 (phosphoribosyl pyrophosphate synthetase 1-like 3)
- Prps2 (phosphoribosyl pyrophosphate synthetase 2)
- Rbks (ribokinase)
- Rpe (ribulose-5-phosphate-3-epimerase)
- Rpia (ribose 5-phosphate isomerase A)
- Shpk (sedoheptulokinase)
- Taldo1 (transaldolase 1)
- Tkt (transketolase)
- Tktl2 (transketolase-like 2)

GO term: glucose 6-phosphate metabolic process
The chemical reactions and pathways involving glucose 6-phosphate, a monophosphorylated derivative of glucose with the phosphate group attached to C-6.
Identifier: GO:0051156
Synonyms: glucose 6-phosphate metabolism
Parent terms: is a organophosphate metabolic process; is a carbohydrate derivative metabolic process
Child terms with annotated genes: pentose-phosphate shunt (16)
